Disease: Cardiac-urogenital syndrome
Species: Homo sapiens
Database: Orphanet rare diseases and associated genes
Description: A rare genetic multiple congenital anomalies/dysmorphic syndrome characterized by complex heart defects (including hypoplastic left heart, aortic valve atresia, mitral valve atresia, tubular hypoplasia of the ascending aorta, Scimitar syndrome), external urogenital abnormalities (including ambigous external genitalia, poorly defined urethral meatus, blind-ending vagina in females or bifid scrotum, penoscrotal hypospadias with micropenis and cryptorchidism in males). Congenital diaphragmatic hernia, pulmonary hypoplasia and intestinal malrotation are other major clinical features.
Identifier: ORPHA:647811
Parent terms: is a Multiple congenital anomalies/dysmorphic syndrome without intellectual disability; is a Genetic multiple congenital anomalies/dysmorphic syndrome without intellectual disability

Associated genes (1):
- MYRF (myelin regulatory factor): disease-causing germline mutation(s), PMID:36695166
